Organism: Homo sapiens
Source: Rat Genome Database disease ontology annotations
Evidence codes: EXP inferred from experiment; IAGP association of genotype and phenotype; ISO sequence orthology; ISS sequence or structural similarity

Genes annotated directly (1):
- ABCA1 (ATP binding cassette subfamily A member 1): EXP from CTD PMID:10431236; IAGP from ClinVar; IAGP from OMIM; 26 more

Disease: Tangier disease
A hypolipoproteinemia that is characterized by markedly reduced levels of plasma high density lipoproteins resulting in tissue accumulation of cholesterol esters and that has material basis in homozygous or compound heterozygous mutation in the ABCA1 gene on chromosome 9q31.
Identifier: DOID:1388
Synonyms: A-alphalipoprotein neuropathies; A-alphalipoprotein Neuropathy; Alpha High Density Lipoprotein Deficiency Disease; analphalipoproteinemia; Analphalipoproteinemias; Cholesterol Thesaurismoses
Parent terms: is a polyneuropathy; is a Hypoalphalipoproteinemias
